Organism: Homo sapiens
Source: ChEA3 tissue library, colon
Content: genes co-expressed with the factor in samples of this tissue

Co-expressed genes (300):
MAP3K2, LRP1, ARFGEF2, HIPK1, ARFGEF1, KIAA0232, BRWD3, PPM1A, HECA, ATP11B, ERBIN, GNAQ, PPARA, UBR2, LATS1, ASH1L, SH3PXD2A, SMAD4, SOS2, AHNAK, DMXL1, AFDN, NBR1, CHD9, RB1CC1,
TASOR, XIAP, HIPK3, UBN2, PURA, ABCA1, HECTD4, NIPBL, CCSER2, SETD2, ZBTB38, ZC3H11A, STRN, RPS6KA3, EEIG2, VPS13C, PHKB, DYRK1A, BRD10, LPP, PCMTD1, INSR, RC3H1, RAPGEF2, VPS13D,
ZNF652, USP12, MACF1, TBL1XR1, DYNC1LI2, KLF3, SOS1, FNDC3A, USP24, HERC1, SECISBP2L, PPP1CB, SPG11, DYRK2, NCOA2, MED13, FEM1C, ZNF217, EFCAB14, GAB1, DICER1, TRIO, AFF4, KHNYN, LY75,
UBR4, PRKCA, TRIP12, SP1, FGD6, AKAP11, TMEM181, WDFY3, FOSL2, BLTP1, BNIP2, KDM5A, PAFAH1B1, KIF13A, RAB22A, NRIP1, PPP1R15B, RNF19A, LCOR, DDX17, NSD3, SPRED1, PPM1B, INO80D, RALGAPB,
ARHGEF12, ROCK2, BPNT2, KMT2C, PBX1, MAP4K3, ANKRD28, ATF7IP, BRAF, BIRC6, TM9SF3, AGFG1, APAF1, STXBP5, RNF217, SPTBN1, RAPGEF5, AHR, TMTC2, SNX30, RAB11FIP1, UTP14C, GOLGA3, KIAA1671, TAPT1,
IBTK, ARHGAP5, IRS2, RP11-225N10.3, ATXN1L, SCAF11, NCOA1, SUMO2P8, RAB3GAP2, FAM20B, SLC38A1, SETX, MAN2A1, IGIP, FZD5, ZKSCAN1, DNAJC13, JMY, FCHO2, SLMAP, TENT5A, MICAL2, DUSP16, LHFPL2, UBE3B,
CEMIP2, PAG1, RSBN1, TMEM245, PTBP3, USP54, BOD1L1, FBXO11, DGKH, ANTXR2, SLC30A1, ARHGAP35, CNOT6L, KDM3A, LTN1, CASK, INPP4B, ZYG11B, UVSSA, CD2AP, SEC24A, FRYL, NPEPPS, EPS15, CTB-78O21.1,
PRKAA1, PUM2, WDR26, SERINC1, TNKS2, KAT6B, PANK3, HEPH, BICRAL, PICALM, HELZ, APOL6, SLC35F5, ATP8A1, SEMA3C, LRCH1, TGOLN2, SESN1, IGF2R, FARP2, RP11-182I10.2, ARHGEF11, MIB1, SNX9, SMARCA2,
RSF1, SOWAHC, LNX2, PTPRF, PIK3CA, SCARB2, KLHL24, UGCG, KLF9, ITSN2, PIKFYVE, PLXDC2, PLEKHG1, NF1, CEP350, NET1, LARP4B, FNIP2, OSBPL11, SLC25A46, CRYBG3, LNPEP, IGF1R, RP11-17E4.1, ECPAS,
HEATR5B, VCPIP1, BMP2K, ESYT2, KDM3B, PCGF5, SLC67A2, SON, GFPT1, DNAJC3, ZC3H12C, RBSN, RALGAPA1, MAP3K5, ARHGAP21, AKAP13, ZNF33A, ETS2, KMT2A, ZNF460, SH3D19, ZNF160, PTPRK, CRYBG1, DDI2,
USF3, ATP7B, DMXL2, FYCO1, SMCHD1, XRN1, RASA1, SEMA5A, MBNL2, FRS2, KDM6A, SHROOM3, ZNF106, ATP8B1, CTD-2381F24.1, PRUNE2, MBNL1, CTNND1, FMR1, TMF1, SENP6, KAT6A, MAGI3, ZMYM2, TULP4,
CD164, EP300, B3GNT5, ZNF189, ANKRD12, ARHGAP42, PPP1R12A, LARGE1, CLIP1, MON2, SH3BGRL2, TEP1, VEGFA, USP34, PARD3, ATG2B, LMBRD2, MKLN1, RASA2, REV1, AC104058.1, UBE2CP1, PIK3C2B, PURB, TRAK1

Transcription factor: FOXO3 (forkhead box O3)
